# LOBE ATTACHMENT (RATER SCORED)

Organism: Homo sapiens
Source: Enrichr library GWAS Catalog 2025
Set type: genes mapped to variants associated with a trait
Resource: https://www.ebi.ac.uk/gwas

Genes (9):
SP5, EDAR, FOXL2, ARHGAP21, NKX2-8, MRPS22, KIAA1217, PAX9, ADGRG6
